# comma-shaped body morphogenesis

Organism: Rattus norvegicus
Source: Gene Ontology annotations
Aspect: biological process
Evidence codes: IEA electronic annotation; ISO sequence orthology; ISS sequence or structural similarity

The process in which the comma-shaped body is generated and organized. The comma-shaped body is the precursor structure to the S-shaped body that contributes to the morphogenesis of the nephron.

Genes annotated directly (4):
- Hes5 (hes family bHLH transcription factor 5): involved in, ISO
- Lhx1 (LIM homeobox 1): involved in, ISS; IEA; ISO
- Hes1 (hes family bHLH transcription factor 1): involved in, IEA; ISO
- Hey1 (hes-related family bHLH transcription factor with YRPW motif 1): involved in, ISO

Further genes annotated to more specific terms (3):
- Wt1 (WT1 transcription factor)
- Pax8 (paired box 8)
- Pdgfrb (platelet derived growth factor receptor beta)

Identifier: GO:0072049
Parent terms: is a anatomical structure morphogenesis; part of nephron morphogenesis
Child terms with annotated genes: metanephric comma-shaped body morphogenesis (4)
